Organism: Saccharomyces cerevisiae S288C
Source: Gene Ontology annotations
Aspect: biological process
Evidence codes: IEA electronic annotation

Genes annotated directly (2):
- HPT1 (hypoxanthine phosphoribosyltransferase): involved in, IEA
- XPT1 (xanthine phosphoribosyltransferase): involved in, IEA

Further genes annotated to more specific terms (4):
ADO1, AMD1, APT2, APT1

GO term: purine ribonucleotide salvage
Any process which produces a purine ribonucleotide from derivatives of it, without de novo synthesis.
Identifier: GO:0106380
Parent terms: is a purine ribonucleotide biosynthetic process; is a purine nucleotide salvage
Child terms with annotated genes: GMP salvage (2); IMP salvage (3); XMP salvage (2); AMP salvage (3)
